# ascospore-type prospore

Organism: Candida parapsilosis CDC317
Source: Gene Ontology annotations
Aspect: cellular component
Evidence codes: IEA electronic annotation

An immature spore undergoing development. The spore usually consists of nucleic acid, prospore membrane(s) that encase the nucleic acid, and ultimately a cell wall that covers the membrane(s). This type of spore is observed in ascospore-forming fungi.

Genes annotated directly: located in, IEA (4):
PHO85 RCK2 PHHB AMO1

Further genes annotated to more specific terms (16):
CDC10, SEC1, CPAR2_202650, YPT31, CPAR2_501200, CTR2, SSO2, HSE1, SEC2, VPS17, ACT1, MYO5, SEC4, VPS27, PGA4, SEC14

Identifier: GO:0042764
Parent terms: is a intracellular immature spore
Child terms with annotated genes: prospore membrane (15); prospore septin ring (1)
